regulation of negative chemotaxis
Danio rerio, Gene Ontology annotations

Any process that modulates the frequency, rate or extent of the directed movement of a motile cell or organism towards a lower concentration in a concentration gradient of a specific chemical.

Identifier: GO:0050923
Parent terms: is a regulation of chemotaxis
Regulates: regulates negative chemotaxis
Aspect: biological process
Evidence codes: IMP mutant phenotype

Genes annotated directly (1):
- f2rl1.1 (F2R like trypsin receptor 1, tandem duplicate 1): acts upstream of or within, IMP PMID:34624042
